# B.alpa

Organism: Caenorhabditis elegans
Source: WormBase anatomy annotations

post-embryonic cell of pedigree B.alpa

Genes expressed here (1):
- lin-29 (C2H2-type domain-containing protein;Zinc finger transcription factor lin-29): WBPaper00003403

Identifier: WBbt:0007055
Parent terms: is a post-embryonic cell
